# increased T cell proliferation

Organism: Mus musculus
Source: Mouse Genome Informatics, Mammalian Phenotype annotations of single-gene genotypes

increase in the ability of a naive T cell population to undergo rapid expansion by cell division in response to stimuli

Genes whose perturbation gives this phenotype (116):
- Aire (autoimmune regulator): Aire<tm1Pltn>/Aire<tm1Pltn> PMID:11854172
- Appl1 (adaptor protein, phosphotyrosine interaction, PH domain and leucine zipper containing 1): Appl1<Gt(XM073)Byg>/Appl1<Gt(XM073)Byg> PMID:20665729; Appl1<tm1.2Test>/Appl1<tm1.2Test> PMID:20665729
- Arhgef1 (Rho guanine nucleotide exchange factor 1): Arhgef1<tm1Kdf>/Arhgef1<tm1Kdf> PMID:11526402
- B3gnt2 (UDP-GlcNAc:betaGal beta-1,3-N-acetylglucosaminyltransferase 2): B3gnt2<Gt(OST237555)Lex>/B3gnt2<Gt(OST237555)Lex> PMID:17890318
- Birc2 (baculoviral IAP repeat-containing 2): Birc2<tm2.1Jda>/Birc2<tm2.1Jda> PMID:23799077
- Birc3 (baculoviral IAP repeat-containing 3): Birc3<tm1Jda>/Birc3<tm1Jda> PMID:23799077
- Btla (B and T lymphocyte associated): Btla<tm1Kmm>/Btla<tm1Kmm> PMID:12796776; Btla<tm1Kmm>/Btla<tm1Kmm> PMID:16237069
- Cblb (Cbl proto-oncogene b): Cblb<tm1Hua>/Cblb<tm1Hua> PMID:14738763; Cblb<tm1Hua>/Cblb<tm1Hua> PMID:15589167; Cblb<tm1Pngr>/Cblb<tm1Pngr> PMID:19009524
- Ccr6 (C-C motif chemokine receptor 6): Ccr6<tm1(EGFP)Irw>/Ccr6<tm1(EGFP)Irw> PMID:12928364
- Cd209a (CD209a antigen): Cd209a<tm1.1Cfg>/Cd209a<tm1.1Cfg> PMID:23118208
- Cd274 (CD274 antigen): Cd274<tm1Lpc>/Cd274<tm1Lpc> PMID:21061440
- Cd276 (CD276 antigen): Cd276<tm1Mak>/Cd276<tm1Mak> PMID:12925852
- Cd28 (CD28 antigen): Cd28<tm1Mak>/Cd28<tm1Mak> PMID:15467837
- Cd5 (CD5 antigen): Cd5<tm1Cgn>/Cd5<tm1Cgn> PMID:22904299; Cd5<tm1.1Chra>/Cd5<tm1.1Chra> PMID:22904299
- Cd59a (CD59a antigen): Cd59a<tm1Bpm>/Cd59a<tm1Bpm> PMID:16301611
- Cd74 (CD74 antigen (invariant polypeptide of major histocompatibility complex, class II antigen-associated)): Cd74<tm2Liz>/Cd74<tm1Liz> PMID:7553002
- Cdkn1a (cyclin dependent kinase inhibitor 1A): Cdkn1a<tm1Led>/Cdkn1a<tm1Led> PMID:11970874; Cdkn1a<tm1Tyj>/Cdkn1a<tm1Tyj> PMID:10655105
- Cdkn1b (cyclin dependent kinase inhibitor 1B): Cdkn1b<tm1Mlf>/Cdkn1b<tm1Mlf> PMID:8646781
- Chst3 (carbohydrate sulfotransferase 3): Chst3<tm1Tmu>/Chst3<tm1Tmu> PMID:23118208
- Cimap2 (ciliary microtubule associated protein 2): Cimap2<Retro>/Cimap2<Retro> PMID:25883318
- Cish (cytokine inducible SH2-containing protein): Cish<tm1.2Cdon>/Cish<tm1.2Cdon> PMID:23727894
- Crtam (cytotoxic and regulatory T cell molecule): Crtam<tm1Achn>/Crtam<tm1Achn> PMID:18329370
- Ctla4 (cytotoxic T-lymphocyte-associated protein 4): Ctla4<tm1Shr>/Ctla4<tm1Shr> PMID:7584144
- Dck (deoxycytidine kinase): Dck<memi>/Dck<memi> PMID:22407915
- Dgkz (diacylglycerol kinase zeta): Dgkz<tm1Gak>/Dgkz<tm1Gak> PMID:12883552
- Dtx1 (deltex 1, E3 ubiquitin ligase): Dtx1<tm1.2Mzl>/Dtx1<tm1.2Mzl> PMID:19592273
- Dusp14 (dual specificity phosphatase 14): Dusp14<Gt(OST210117)Lex>/Dusp14<Gt(OST210117)Lex> PMID:24403530
- Dusp22 (dual specificity phosphatase 22): Dusp22<tm1Tht>/Dusp22<tm1Tht> PMID:24714587
- Dusp4 (dual specificity phosphatase 4): Dusp4<Gt(XG164)Byg>/Dusp4<Gt(XG164)Byg> PMID:22101742
- Dusp5 (dual specificity phosphatase 5): Dusp5<tm1a(KOMP)Wtsi>/Dusp5<tm1a(KOMP)Wtsi> PMID:27936095; Dusp5<tm1.1Achn>/Dusp5<tm1.1Achn> PMID:25398911
- E2f2 (E2F transcription factor 2): E2f2<tm1Zubi>/E2f2<tm1Zubi> PMID:11754817
- Eif2ak2 (eukaryotic translation initiation factor 2-alpha kinase 2): Eif2ak2<tm1Cwe>/Eif2ak2<tm1Cwe> PMID:11120814
- Elf4 (E74 like ETS transcription factor 4): Elf4<tm1Nim>/Elf4<tm1Nim> PMID:12387738
- Fasl (Fas ligand): Fasl<tm1.1Cgm>/Fasl<tm1.1Cgm> PMID:20971954
- Fgl2 (fibrinogen-like protein 2): Fgl2<tm1Pam>/Fgl2<tm1Pam> PMID:18097026
- Foxo3 (forkhead box O3): Foxo3<Gt(XAO26)Byg>/Foxo3<Gt(XAO26)Byg> PMID:15308101
- Foxp3 (forkhead box P3): Foxp3<tm3Tch>/Y PMID:17273171
- Gadd45a (growth arrest and DNA-damage-inducible 45 alpha): Gadd45a<tm1Ajf>/Gadd45a<tm1Ajf> PMID:11970874
- Gadd45b (growth arrest and DNA-damage-inducible 45 beta): Gadd45b<tm1Flv>/Gadd45b<tm1Flv> PMID:16287712
- Gnai2 (G protein subunit alpha i2): Gnai2<tm1Lbi>/Gnai2<tm1Lbi> PMID:8613481
- Gpr132 (G protein-coupled receptor 132): Gpr132<tm1Witt>/Gpr132<tm1Witt> PMID:11371358
- Gpr174 (G protein-coupled receptor 174): Gpr174<tm1Cys>/Y PMID:26077720
- Grap (GRB2-related adaptor protein): Grap<tm1Gsf>/Grap<tm1Gsf> PMID:11971956
- Hsh2d (hematopoietic SH2 domain containing): Hsh2d<tm1Viss>/Hsh2d<tm1Viss> PMID:16880512
- Ifnb1 (interferon beta 1, fibroblast): Ifnb1<tm1Acgp>/Ifnb1<tm1Acgp> PMID:14597717
- Ikzf1 (IKAROS family zinc finger 1): Ikzf1<tm2Kge>/Ikzf1<tm2Kge> PMID:8986714; Ikzf1<tm1Kge>/Ikzf1<+> PMID:7585946
- Ikzf3 (IKAROS family zinc finger 3): Ikzf3<tm1Kge>/Ikzf3<tm1Kge> PMID:9806640
- Il15ra (interleukin 15 receptor, alpha chain): Il15ra<tm1.1Nsl>/Il15ra<tm1.1Nsl> PMID:15322176
- Il17a (interleukin 17A): Il17a/Il17f<tm1.1Impr>/Il17a/Il17f<tm1.1Impr> PMID:22770884
- Il17f (interleukin 17F): Il17a/Il17f<tm1.1Impr>/Il17a/Il17f<tm1.1Impr> PMID:22770884
- Il2 (interleukin 2): Il2<tm1Hor>/Il2<tm1Hor> PMID:7517363; Il2<tm1Hor>/Il2<tm1Hor> PMID:7489743; Il2<tm1Hor>/Il2<tm1Hor> PMID:7589128
- Il20rb (interleukin 20 receptor beta): Il20rb<tm1Uwe>/Il20rb<tm1Uwe> PMID:19124723
- Il27ra (interleukin 27 receptor, alpha): Il27ra<tm1Mak>/Il27ra<tm1Mak> PMID:11672539
- Il31ra (interleukin 31 receptor A): Il31ra<tm1Ngh>/Il31ra<tm1Ngh> PMID:17353366
- Itgax (integrin alpha X): Itgax<tm1Bll>/Itgax<tm1Bll> PMID:17525267
- Jund (jun D proto-oncogene, AP-1 transcription factor subunit): Jund<tm1Mya>/Jund<tm1Mya> PMID:15029240
- Laptm5 (lysosomal-associated protein transmembrane 5): Laptm5<tm1Jow>/Laptm5<tm1Jow> PMID:18619870
- Lat (linker for activation of T cells): Lat<tm1.1Mal>/Lat<tm1.1Mal> PMID:12065839; Lat<tm1.1Lov>/Lat<tm1.1Lov> PMID:12065840
- Lat2 (linker for activation of T cells family, member 2): Lat2<tm1Wz>/Lat2<tm1Wz> PMID:17081783
- Map3k2 (mitogen-activated protein kinase kinase kinase 2): Map3k2<tm1Bisu>/Map3k2<tm1Bisu> PMID:12138187
- Map3k8 (mitogen-activated protein kinase kinase kinase 8): Map3k8<tm1Tmat>/Map3k8<tm1Tmat> PMID:15372110
- Map4k1 (mitogen-activated protein kinase kinase kinase kinase 1): Map4k1<tm1Tht>/Map4k1<tm1Tht> PMID:17115060
- Mapk8 (mitogen-activated protein kinase 8): Mapk8<tm1Flv>/Mapk8<tm1Flv> PMID:9851932
- Marchf7 (membrane associated ring-CH-type finger 7): Marchf7<Gt(ROSABetageo)1Summ>/Marchf7<Gt(ROSABetageo)1Summ> PMID:15670816; Marchf7<Gt(ROSABetageo)1Summ>/Marchf7<+> PMID:15670816
- Mbd2 (methyl-CpG binding domain protein 2): Mbd2<tm1Bh>/Mbd2<tm1Bh> PMID:34420035
- Mbp (myelin basic protein): Mbp<shi>/Mbp<shi> PMID:9628454
- Mmp9 (matrix metallopeptidase 9): Mmp9<tm1Tvu>/Mmp9<tm1Tvu> PMID:14764732
- Mog (myelin oligodendrocyte glycoprotein): Mog<tm1Reid>/Mog<tm1Reid> PMID:14624757
- Mta2 (metastasis-associated gene family, member 2): Mta2<tm1.1Yzha>/Mta2<tm1.1Yzha> PMID:18353770
- Mxi1 (MAX interactor 1, dimerization protein): Mxi1<tm1Rdp>/Mxi1<tm1Rdp> PMID:9624006
- Ncoa3 (nuclear receptor coactivator 3): Ncoa3<tm1Jxu>/Ncoa3<tm1Jxu> PMID:16675958
- Ndfip1 (Nedd4 family interacting protein 1): Ndfip1<Gt(RRD002)Byg>/Ndfip1<Gt(RRD002)Byg> PMID:17137798; Ndfip1<Gt(RRD002)Byg>/Ndfip1<Gt(RRD002)Byg> PMID:23851689
- Nfkb2 (nuclear factor of kappa light polypeptide gene enhancer in B cells 2, p49/p100): Nfkb2<tm1Brv>/Nfkb2<tm1Brv> PMID:9314550
- Nfkbia (nuclear factor of kappa light polypeptide gene enhancer in B cells inhibitor, alpha): Nfkbia<tm1.1Pjc>/Nfkbia<tm1.1Pjc> PMID:20696914
- Nos2 (nitric oxide synthase 2, inducible): Nos2<tm1Lau>/Nos2<tm1Lau> PMID:15199408; Nos2<tm1Liew>/Nos2<tm1Liew> PMID:7539113
- Nup98 (nucleoporin 98): Nup98<tm1Bmaf>/Nup98<+> PMID:16546098
- Pawr (pro-apoptotic WT1 regulator): Pawr<tm1Jmos>/Pawr<tm1Jmos> PMID:12970181
- Pgap3 (post-GPI attachment to proteins 3): Pgap3<tm1.1Ymra>/Pgap3<tm1.1Ymra> PMID:22227195
- Pip4k2c (phosphatidylinositol-5-phosphate 4-kinase, type II, gamma): Pip4k2c<tm1b(KOMP)Wtsi>/Pip4k2c<tm1b(KOMP)Wtsi> PMID:27313209
- Psmb11 (proteasome (prosome, macropain) subunit, beta type, 11): Psmb11<tm1(Psmb8)Khog>/Psmb11<tm1(Psmb8)Khog> PMID:23569244
- Ptpn22 (protein tyrosine phosphatase, non-receptor type 22 (lymphoid)): Ptpn22<tm1.1Kas>/Ptpn22<tm1.1Kas> PMID:21841778; Ptpn22<tm1.1Draw>/Ptpn22<tm1.1Draw> PMID:23619366; Ptpn22<tm1.1Draw>/Ptpn22<+> PMID:23619366
- Rassf5 (Ras association (RalGDS/AF-6) domain family member 5): Rassf5<tm1Kina>/Rassf5<tm1Kina> PMID:21194982
- Rc3h1 (RING CCCH (C3H) domains 1): Rc3h1<san>/Rc3h1<san> PMID:23451046
- Relt (RELT tumor necrosis factor receptor): Relt<tm1Hlee>/Relt<tm1Hlee> PMID:30138536
- Rgcc (regulator of cell cycle): Rgcc<tm1Hrus>/Rgcc<tm1Hrus> PMID:25770350
- Rhoh (ras homolog family member H): Rhoh<tm1Brak>/Rhoh<tm1Brak> PMID:17119112
- Rnf128 (ring finger protein 128): Rnf128<tm1.1Flv>/Rnf128<tm1.1Flv> PMID:19805371; Rnf128<tm1.1Flv>/Y PMID:19805371; Rnf128<tm1Cdon>/Rnf128<tm1Cdon> PMID:20493730
- Sac3d1 (SAC3 domain containing 1): Sac3d1<tm1Hnaka>/Sac3d1<tm1Hnaka> PMID:18838617
- Samsn1 (SAM domain, SH3 domain and nuclear localization signals, 1): Samsn1<tm1Xyw>/Samsn1<tm1Xyw> PMID:19923443
- Sell (selectin, lymphocyte): Sell<tm1Pest>/Sell<tm1Pest> PMID:9432977
- Sesn1 (sestrin 1): Sesn1<tm1a(EUCOMM)Wtsi>/Sesn1<tm1a(EUCOMM)Wtsi> PMID:28114291
- Sh2d1a (SH2 domain containing 1A): Sh2d1a<tm1Pls>/Sh2d1a<tm1Pls> PMID:11404475; Sh2d1a<tm1Cpt>/Sh2d1a<tm1Cpt> PMID:11323694; Sh2d1a<tm1Cpt>/Sh2d1a<+> PMID:11323694; 1 more
- Siglech (sialic acid binding Ig-like lectin H): Siglech<tm1.1Cfg>/Siglech<tm1.1Cfg> PMID:23118208
- Sit1 (suppression inducing transmembrane adaptor 1): Sit1<tm1Lsmn>/Sit1<tm1Lsmn> PMID:16107703
- Sox13 (SRY (sex determining region Y)-box 13): Sox13<tm1Jskg>/Sox13<tm1Jskg> PMID:17218525
- Spn (sialophorin): Spn<tm1Bam>/Spn<tm1Bam> PMID:7566153
- Spta1 (spectrin alpha, erythrocytic 1): Spta1<sph-ha>/Spta1<sph-ha> PMID:1934076
- St8sia1 (ST8 alpha-N-acetyl-neuraminide alpha-2,8-sialyltransferase 1): St8sia1<tm1Kfk>/St8sia1<tm1Kfk> PMID:11682464
- Stk17b (serine/threonine kinase 17b (apoptosis-inducing)): Stk17b<tm1Hed>/Stk17b<tm1Hed> PMID:15589167
- Stk4 (serine/threonine kinase 4): Stk4<Gt(AJ0315)Wtsi>/Stk4<Gt(AJ0315)Wtsi> PMID:19073936; Stk4<tm1.1Kina>/Stk4<tm1.1Kina> PMID:19339990
- Tbc1d10c (TBC1 domain family, member 10c): Tbc1d10c<tm1.2Psou>/Tbc1d10c<tm1.2Psou> PMID:23109291
- Tespa1 (thymocyte expressed, positive selection associated 1): Tespa1<tm1Smoc>/Tespa1<tm1Smoc> PMID:22561606
- Themis (thymocyte selection associated): Themis<tm1Hasu>/Themis<tm1Hasu> PMID:19805304
- Tigit (T cell immunoreceptor with Ig and ITIM domains): Tigit<tm1Sdl>/Tigit<tm1Sdl> PMID:21199897
- Tnfrsf14 (tumor necrosis factor receptor superfamily, member 14 (herpesvirus entry mediator)): Tnfrsf14<tm1Kpf>/Tnfrsf14<tm1Kpf> PMID:15696194
- Tnfrsf18 (tumor necrosis factor receptor superfamily, member 18): Tnfrsf18<tm1Ppp>/Tnfrsf18<tm1Ppp> PMID:12070049
- Tnfrsf21 (tumor necrosis factor receptor superfamily, member 21): Tnfrsf21<tm1Vmd>/Tnfrsf21<tm1Vmd> PMID:11714751; Tnfrsf21<tm1Ddy>/Tnfrsf21<tm1Ddy> PMID:11485735
- Tnfrsf9 (tumor necrosis factor receptor superfamily, member 9): Tnfrsf9<tm1Byk>/Tnfrsf9<tm1Byk> PMID:12023342
- Tnfsf13 (tumor necrosis factor (ligand) superfamily, member 13): Tnfsf13<tm1Pod>/Tnfsf13<tm1Pod> PMID:19016524
- Traf1 (TNF receptor-associated factor 1): Traf1<tm1Tsi>/Traf1<tm1Tsi> PMID:11672546
- Trim30a (tripartite motif-containing 30A): Trim30a<tm1Yjk>/Trim30a<tm1Yjk> PMID:24756037
- Tspan32 (tetraspanin 32): Tspan32<Gt(pMS-1)1Jmt>/Tspan32<Gt(pMS-1)1Jmt> PMID:12077330
- Txnip (thioredoxin interacting protein): Txnip<tm1Yu>/Txnip<tm1Yu> PMID:15723808
- Urah (urate (5-hydroxyiso-) hydrolase): Urah<plt2>/Urah<plt2> PMID:30383838
- Zbtb32 (zinc finger and BTB domain containing 32): Zbtb32<tm1Iho>/Zbtb32<tm1Iho> PMID:15632058; Zbtb32<tm2Ppp>/Zbtb32<tm2Ppp> PMID:15542853
- Zc3h12d (zinc finger CCCH type containing 12D): Zc3h12d<tm1Tom>/Zc3h12d<tm1Tom> PMID:24415781

Identifier: MP:0005348
Synonyms: enhanced T cell proliferation; enhanced T-cell proliferation; increased T-cell proliferation; T cell hyperproliferation; T-cell hyperproliferation
Parent terms: is a increased cell proliferation; is a abnormal T cell proliferation
